Set: ZC3H3 human tf ARCHS4 coexpression
Species: Homo sapiens
Database: Enrichr library ARCHS4 TFs Coexp
Set type: genes whose expression correlates most with the named gene across public RNA-seq samples
Resource: http://amp.pharm.mssm.edu/archs4

Genes (299):
PNPLA6, NAPRT, STK11, PITPNM1, ARHGEF18, ARRDC1, GNB2, CSNK1G2, SETD1A, CORO1B, FGD3, TAOK2, LRP10, PRKCSH, TCIRG1, WAS, ARHGEF1, PRKCD, AKT1S1, RUSF1, PBX2, RNF40, MRTFA, FLOT2, KDM6B,
CTDSP1, DOK3, BTBD2, DGKQ, SLC75A1, LILRB3, SF3B4, PRR12, PTBP1, GRK2, CIZ1, CDC37, RPS6KA4, FBRSL1, OGFR, DPP7, HLA-B, TMUB1, PCNX3, PKN1, SUN2, TAGLN2, CLPTM1, PPP1R9B, RAVER1,
STAT6, STX10, U2AF2, UBALD1, ATXN2L, ATP13A1, CSK, PPM1M, R3HDM4, HGS, ZBTB7B, AKT1, ARFGAP1, NCF1, SDF4, MINK1, SF1, PRKD2, SEPTIN9, TRAF7, KMT2B, CAPN1, PXN, CLUH, PFKL,
WASH2P, IRF2BP1, RPS6KA1, XAB2, TNFRSF1A, AP5Z1, RIN3, TGFB1, TRABD, NBEAL2, SBNO2, ATXN7L3, EDC4, RAB5C, GPSM3, RGS19, CLASRP, TICAM1, RP4-583P15.15, LMF2, TYK2, FAAP100, MYO1F, SETD1B, ARHGAP4,
NDOR1, ARRB2, GAA, HELZ2, HDAC10, AXIN1, POLRMT, CCDC97, SCAF1, POM121, MAP2K2, EFHD2, OSCAR, OAZ1, SLC2A4RG, PPP4C, MAF1, STXBP2, PPP6R1, TMEM250, FBRS, RARA, TRIM25, FASTK, STRN4,
ABTB1, LENG8, ZMIZ2, VSIR, PPP1R12C, SHARPIN, DHX34, AP5B1, TMEM102, MAPKAPK2, GMIP, RALY, CAPN15, RNF166, RBM42, MYO9B, KIAA2013, AKAP8L, NFKB2, HDAC5, ZNF787, TMEM259, GSDMD, NCF1C, DUS1L,
SCYL1, ARAP1, ZYX, SAP25, IKBKG, SYVN1, CYBA, ADGRG3, SHKBP1, INPPL1, ZNF316, EGLN2, SECTM1, MED15, TSC22D4, SMAP2, FBXW5, TBC1D10C, ARHGAP27, TNFRSF14, PPP1R18, ARHGAP45, PSTPIP1, RGS14, SNRNP70,
NCF4, MOGS, KLF16, ANAPC2, ZDHHC18, FLII, MARK2, LRCH4, MAP3K3, MAP3K11, RGL2, CRTC2, PTPN23, ABCD1, CIC, IMPDH1, RNF44, ABHD17A, ADAM8, SIPA1, SF3A2, REXO1, NOP53, STK40, GRK6,
INTS1, RNPEPL1, ABCA7, ULK1, NADK, SRRT, GTPBP6, EHBP1L1, EML3, CPSF7, ANXA11, MBOAT7, SUPT5H, TEPSIN, HLA-E, DENND1C, SH3BP1, UPF1, FURIN, PIEZO1, TRAPPC14, ZNF865, DENND4B, PACS1, ATP2A3,
USP19, ERF, CLCN7, RAB35, NACC1, NELFB, RAB1B, DEF6, ZDHHC8, GNAI2, CORO7, FMNL1, TAP2, ADGRE5, ARHGDIA, SZRD1, FPGS, PRR14, VASP, PML, PRRC2A, XPO6, MED16, GAK, SART1,
FZR1, ATG2A, SBF1, CNOT3, USF2, MYD88, CPSF1, SYMPK, BOP1, ICAM3, MBD6, SLC12A9, MGAT1, NUCB1, ELL, DGKZ, RELA, PRMT2IP, HSF1, SCRIB, BCL3, ZNF598, DNM2, INTS5, CHERP,
UNC13D, DCAF15, WDTC1, SCAP, GRAMD1A, MED12, SLC38A10, TAF1C, GRINA, CYBC1, TFE3, LASP1, RAB43, SPI1, SKIC2, EHD1, WDR81, PARP10, INO80E, SH3BP5L, IDUA, CTDP1, KDM5C, RHOT2
